Relations of Homo sapiens PHC2 in MSigDB transcription factor motif sets, through Pathway Commons

PHC2 has its expression controlled by AR; CUX1; ELK1; GATA6; GFI1; HOXA4; KLF12; LEF1; MAZ; MEIS1; PGR; PITX2; POU2F1; POU3F2; PRRX2; TCF3; TFAP2A; TFAP2C; ZBTB14.